Gene list: superior temporal gyrus, right, inferior bank of gyrus
Species: Homo sapiens
Database: Harmonizome dataset Allen Brain Atlas Adult Human Brain Tissue Gene Expression Profiles
Set type: tissue
Association: gene-tissue associations by differential expression of gene across tissues
Measurement: gene expression by microarray

High expression (29):
- PSCA (prostate stem cell antigen)
- SARS2 (seryl-tRNA synthetase 2, mitochondrial)
- ARFGAP1 (ARF GTPase activating protein 1)
- PRTN3 (proteinase 3)
- DYNAP (dynactin associated protein)
- TNFRSF11A (TNF receptor superfamily member 11a)
- EPN1 (epsin 1)
- ESS2 (ess-2 spliceosome associated protein)
- LCN15 (lipocalin 15)
- DMRT3 (doublesex and mab-3 related transcription factor 3)
- NYAP1 (neuronal tyrosine phosphorylated phosphoinositide-3-kinase adaptor 1)
- TNFRSF4 (TNF receptor superfamily member 4)
- PCARE (photoreceptor cilium actin regulator)
- EGFL7 (EGF like domain multiple 7)
- BORCS8-MEF2B (BORCS8-MEF2B readthrough)
- FETUB (fetuin B)
- NRSN2 (neurensin 2)
- ATP5MC2 (ATP synthase membrane subunit c locus 2)
- TEDC2 (tubulin epsilon and delta complex 2)
- NBL1 (NBL1, DAN family BMP antagonist)
- OR1N2 (olfactory receptor family 1 subfamily N member 2)
- AGRN (agrin)
- MRGBP (MRG domain binding protein)
- GRIN1 (glutamate ionotropic receptor NMDA type subunit 1)
- ZNF860 (zinc finger protein 860)
- C19orf73 (chromosome 19 open reading frame 73)
- ZER1 (zyg-11 related cell cycle regulator)
- MFGE8 (milk fat globule EGF and factor V/VIII domain containing)
- CEP170B (centrosomal protein 170B)

Low expression (143):
DTD2 H3C3 LINC00467 PCDHGA2 COPB1 LOC442517 SOS2 PSMC5 FCGR2B EIF2S3 STAG1 PCNX4 HOXD8 CATSPER3 OR10P1 HFM1 LOC284412 ASF1A FBXO15 GIGYF2 TPT1P9 RPP38-DT ZNF84 ARL13B RASL12
M6PR ZNF705A ERCC5 ZIC1 UNG PIP MYOG ORC3 TSPAN2 OR6K2 PLP2 SASS6 LOC100288798 HTR6 PROKR1 HMGCS2 LRPPRC POTEI TXNDC12 SBSPON HNF1A DHX34 ELMOD2 DEFB121 PAXIP1-AS2
CYP2D7 IFT56 CLEC2B WRN TEKT3 ZNF295-AS1 CLEC7A MAP1LC3C ZNF630 THAP5 ME2 FXN CDC25A EEF1A1P12 TBC1D2B NFKBID FHL5 SGCE ZNG1E FAM3B NPM1 ZNF442 ZNF274 LPP PRRX1
ZNF597 ASAH1 RPL6 NLRP4 CDS2 IRAK1 NEK1 FTMT DYNLRB2 MAPK6 CCNG1 IRF8 HNRNPA1P12 SON ZNF441 KRTAP2-1 SVIL DNTTIP2 RRN3P2 GEMIN5 RPS26 GPX7 LETM2 AK9 SNX2
ASMT SGMS2 NAA15 PODN LINC02870 MAML3 PKN2 ALPP OR2B2 PAPOLB WDR5B MPHOSPH10 DHX40 ZNF763 PDCD1 FAM228B NEDD4 CD1B CCDC61 OR8S1 HLA-DQA1 TRIM64EP NBEAL1 OR5K3 DEFB123
REM2 SNAPC1 PCMTD1 TBC1D3P5 LEKR1 CLK1 ADCY8 CAPN8 SEC24B IGSF5 DCLRE1B CYP3A43 TXNRD3 NBPF1 ZBTB49 HIBADH NXN PTPN12
